Organism: Mus musculus
Source: miEAA, miRWalk GO mature

microRNAs (19):
mmu-let-7b-5p, mmu-miR-149-5p, mmu-miR-15a-5p, mmu-miR-17-5p, mmu-miR-181a-5p, mmu-miR-223-3p, mmu-miR-24-3p, mmu-miR-26a-5p, mmu-miR-297a-5p, mmu-miR-301b-3p, mmu-miR-30e-5p, mmu-miR-324-3p, mmu-miR-340-5p, mmu-miR-34b-5p, mmu-miR-425-5p, mmu-miR-451a, mmu-miR-541-5p, mmu-miR-7b-5p, mmu-miR-9-5p

microRNA set: GO0001518 voltage gated sodium channel complex
